pyridoxal phosphate binding
Xenopus tropicalis, Gene Ontology annotations

Binding to pyridoxal 5' phosphate, 3-hydroxy-5-(hydroxymethyl)-2-methyl4-pyridine carboxaldehyde 5' phosphate, the biologically active form of vitamin B6.

Identifier: GO:0030170
Parent terms: is a anion binding; is a vitamin B6 binding
Aspect: molecular function
Evidence codes: IBA biological aspect of ancestor; IEA electronic annotation

Genes annotated directly (2):
- psat1 (phosphoserine aminotransferase 1): enables, IBA
- thnsl2 (threonine synthase-like 2): enables, IBA

Genes annotated directly: enables, IEA (35):
aadat, agxt2, alas1, alas2, csad, ddc, etnppl, gad1, gad1.2, gad2, gadl1, gcat, got1, gpt, gpt2, hdc, kyat1, kyat3, kynu, mocos, mtarc1, mtarc1l, nfs1, oat, pdxdc1,
pygb, pygl, pygm, sds, sgpl1, sptlc1, sptlc2, sptlc3, tat, thnsl1

Genes annotated directly: enables, IEA; IBA (6):
- shmt1 (serine hydroxymethyltransferase 1 (soluble))
- plpbp (pyridoxal phosphate binding protein)
- shmt2 (serine hydroxymethyltransferase 2 (mitochondrial))
- cth (cystathionine gamma-lyase)
- abat (4-aminobutyrate aminotransferase)
- srr (serine racemase)
